Mitochondrial intermembrane space bridging complex
Homo sapiens, HGNC gene groups

Mitochondrial inner membrane folds into cristae, which significantly increase its surface and are important for mitochondrial function. The stability of cristae depends on the mitochondrial contact site (MICOS) complex. In human mitochondria, the inner membrane MICOS complex interacts with the outer membrane sorting and assembly machinery (SAM) complex, to form the mitochondrial intermembrane space bridging complex (MIB). References: PMID:26477565, PMID:25781180.

Identifier: HGNC group 1683
Child terms with annotated genes: Mitochondrial contact site and cristae organizing system subunits (MICOS) (7); Mitochondrial sorting and assembly machinery complex (4)

Mitochondrial contact site and cristae organizing system subunits (MICOS) (7):
APOO, APOOL, CHCHD3, CHCHD6, IMMT, MICOS10, MICOS13

Mitochondrial sorting and assembly machinery complex (4):
MTX3, SAMM50, MTX2, MTX1
